Organism: Mus musculus
Source: Gene Ontology annotations
Aspect: biological process
Evidence codes: IDA direct assay; IEA electronic annotation; IMP mutant phenotype; ISO sequence orthology

Genes annotated directly (12):
- Abcb1a (ATP-binding cassette, sub-family B member 1A): involved in, ISO
- Trim71 (tripartite motif-containing 71): involved in, IMP PMID:22735451
- Cd34 (CD34 antigen): involved in, IEA
- Dsg2 (desmoglein 2): involved in, IMP PMID:12494996
- Znrf3 (zinc and ring finger 3): involved in, IMP PMID:22895187; IEA
- Abcb1b (ATP-binding cassette, sub-family B member 1B): involved in, ISO
- Ttyh1 (tweety family member 1): acts upstream of or within, IMP PMID:31079925
- Wnt3 (WNT family member 3): involved in, IEA; ISO
- Rnf43 (ring finger protein 43): involved in, IMP PMID:22895187; IEA
- Ift80 (intraflagellar transport 80): acts upstream of or within, IMP PMID:30683845
- Nes (nestin): involved in, IEA; ISO
- L3mbtl2 (L3MBTL2 polycomb repressive complex 1 subunit): acts upstream of or within, IDA (occurs in epiblast cell) PMID:22770845; IMP (occurs in epiblast cell) PMID:22770845

Further genes annotated to more specific terms (32):
Six2, Abcg2, Ang, Ndufs6, Ang3, Ythdf2, Dab2, Prg4, Shb, Mir145b, Babam1, Fubp1, Wnt10b, Yjefn3, Wnt2b, Gba1, Ang4, Wnt1, Etv6, Ang2, Wnt5a, Ang6, Mecom, Mir145a, Ang5,
Scrg1, Ctc1, Sfrp2, Mir143, Nkap, Sart3, Arih2

GO term: stem cell proliferation
The multiplication or reproduction of stem cells, resulting in the expansion of a stem cell population. A stem cell is a cell that retains the ability to divide and proliferate throughout life to provide progenitor cells that can differentiate into specialized cells.
Identifier: GO:0072089
Parent terms: is a cell population proliferation
Child terms with annotated genes: hematopoietic stem cell proliferation (29); mesenchymal stem cell proliferation (4)
